Therapeutic Target Database, literature-reported target

Drugs by highest clinical status
Investigative: S,S-(2-Hydroxyethyl)Thiocysteine (inhibitor)

Function: It blocks the growth, invasion, and metastatic properties of mammary tumors. As it does not undergo the S (stressed) to R (relaxed) conformational transition characteristic of active serpins, it exhibits no serine protease inhibitory activity. Tumor suppressor.
Class: Serpin protein
Synonyms: Serpin B5; Protease inhibitor 5; Peptidase inhibitor 5; PI5; PI-5
Gene: SERPINB5
Target: Maspin (SERPINB5)
